Organism: Homo sapiens
Source: miEAA, miRTarBase mature

microRNAs (9):
- hsa-miR-6745
- hsa-miR-941
- hsa-miR-4285
- hsa-miR-363-5p
- hsa-miR-8071
- hsa-miR-186-3p
- hsa-miR-711
- hsa-miR-1247-3p
- hsa-miR-4800-5p

microRNA set: ECSIT
